Organism: Homo sapiens
Source: KEA3, STRING.bind library
Content: physical partners from STRING

Interacting proteins (169):
A1BG-AS1, AARS1, AARS2, ANAPC1, ANAPC10, ANAPC11, ATM, AURKA, AURKB, AURKC, BCCIP, BLM, BRCA1, BRCA2, BUB1, BUB1B, BUB3, CACUL1, CCNA1, CCNA2, CCNB1, CCNB2, CCNC, CCND1, CCND2,
CCND3, CCNE1, CCNE2, CCNH, CCNK, CCNL1, CCNL2, CCNQ, CCNT1, CCNT2, CCNY, CDC16, CDC20, CDC20B, CDC23, CDC27, CDC37, CDC45, CDC6, CDC7, CDK1, CDK12, CDK13, CDK14, CDK15,
CDK16, CDK17, CDK18, CDK2, CDK3, CDK5, CDK6, CDK7, CDK8, CDK9, CDKN1A, CDKN1B, CDKN1C, CDKN2A, CDKN2B, CDKN2C, CDKN2D, CEP135, CEP63, CKAP5, CKS1B, CKS2, CLIP4, CNPPD1, COPRS,
CUL1, CUL3, DBF4, DBF4B, DMC1, DNAJC9, E2F1, E2F2, E2F3, E2F4, E2F5, E2F6, FZR1, GIPC1, GIPC2, GIPC3, H2AX, H2BC1, H2BC11, H2BC12, H2BC12L, H2BC13, H2BC14, H2BC15, H2BC17,
H2BC21, H2BC3, H2BC5, H2BC9, H3-4, HSP90AA1, HSP90AB1, IFT25, LONRF2, MAD2L1, MCM10, MCM2, MCM3, MCM4, MCM5, MCM6, MCM7, MCM8, MCM9, MCMDC2, MRE11, MSH4, MSH5, MYC, MYOD1,
OGG1, ORC1, ORC2, PCNA, PELP1, PIDD1, PRMT5, PSMC4, PSMD6, PTK6, RAB3IL1, RAB3IP, RAD51, RB1, RBL1, RBL2, RPA1, RPA2, RPA3, RPA4, RUNX3, SFI1, SFN, SIN3B, SKP2,
SMAD3, SPDYA, STN1, TEN1-CDK3, TONSL, TOP3A, TRAP1, UBE2E1, UBE2E2, UBE2E3, USP36, WDR38, WDR77, YBX3, YWHAB, YWHAE, YWHAG, YWHAH, YWHAZ

Kinase: CDK4 (cyclin dependent kinase 4)
